neuron-glial cell signaling
Bos taurus, Gene Ontology annotations

Cell-cell signaling that mediates the transfer of information from a neuron to a glial cell. This signaling has been shown to be mediated by various molecules released by different types of neurons, e.g. glutamate, gamma-amino butyric acid (GABA), noradrenaline, acetylcholine, dopamine and adenosine.

Identifier: GO:0150099
Synonyms: neuron-glia signaling; neuron-glia signalling; neuron-glial cell signalling; neurone-glia signaling; neurone-glia signalling; neurone-glial cell signaling
Parent terms: is a cell-cell signaling
Aspect: biological process
Evidence codes: IEA electronic annotation

Genes annotated directly (1):
- ADRA1A (adrenoceptor alpha 1A): involved in, IEA
